Organism: Homo sapiens
Source: Human Phenotype Ontology gene annotations

Genes with this phenotype in their diseases (18):
- APRT (adenine phosphoribosyltransferase): adenine phosphoribosyltransferase deficiency (OMIM:614723, 1/1); Adenine phosphoribosyltransferase deficiency (ORPHA:976, occasional)
- CAV1 (caveolin 1): Diffuse cutaneous systemic sclerosis (ORPHA:220393, very frequent)
- CCN2 (cellular communication network factor 2): Diffuse cutaneous systemic sclerosis (ORPHA:220393, very frequent)
- CCR6 (C-C motif chemokine receptor 6): Diffuse cutaneous systemic sclerosis (ORPHA:220393, very frequent)
- DZIP1L (DAZ interacting zinc finger protein 1 like): Autosomal recessive polycystic kidney disease (ORPHA:731, occasional)
- HLA-DRB1 (major histocompatibility complex, class II, DR beta 1): Diffuse cutaneous systemic sclerosis (ORPHA:220393, very frequent)
- IRF5 (interferon regulatory factor 5): Diffuse cutaneous systemic sclerosis (ORPHA:220393, very frequent)
- LPIN1 (lipin 1): Genetic recurrent myoglobinuria (ORPHA:99845, occasional)
- MT-CO1 (mitochondrially encoded cytochrome c oxidase I): Genetic recurrent myoglobinuria (ORPHA:99845, occasional)
- MT-CO3 (mitochondrially encoded cytochrome c oxidase III): Genetic recurrent myoglobinuria (ORPHA:99845, occasional)
- OBSCN (obscurin, cytoskeletal calmodulin and titin-interacting RhoGEF): Genetic recurrent myoglobinuria (ORPHA:99845, occasional)
- PAX2 (paired box 2): Renal hypoplasia, bilateral (ORPHA:97362, occasional)
- PBX1 (PBX homeobox 1): Renal hypoplasia, bilateral (ORPHA:97362, occasional)
- PKHD1 (PKHD1 ciliary IPT domain containing fibrocystin/polyductin): Autosomal recessive polycystic kidney disease (ORPHA:731, occasional)
- PLD4 (phospholipase D family member 4): Systemic Lupus Erythematosus 18 (OMIM:621369, 2/2)
- RYR1 (ryanodine receptor 1): Exercise-induced malignant hyperthermia (ORPHA:466650, occasional)
- SLC22A12 (solute carrier family 22 member 12): hypouricemia, renal 1 (OMIM:220150, 1/2)
- SLC25A20 (solute carrier family 25 member 20): Carnitine-acylcarnitine translocase deficiency (ORPHA:159, occasional)

Phenotype: Oliguria
Low output of urine, clinically classified as an output below 300-500ml/day.
Identifier: HP:0100520
Parent terms: is a Decreased urine output
